microRNA set: mir-1641
Species: Gallus gallus
Database: miEAA, miRBase Family precursor

microRNAs (1):
- gga-mir-1641
